Organism: Saccharomyces cerevisiae S288C
Source: Alliance of Genome Resources disease annotations
Evidence codes: IEA electronic annotation

Associated genes (1):
- PEX12 (ubiquitin-protein ligase peroxin 12): implicated via orthology, IEA based on PEX12 (Hsa)

Disease: peroxisome biogenesis disorder 3A
A Zellweger syndrome that has material basis in homozygous or compound heterozygous mutation in the PEX12 gene on chromosome 17.
Identifier: DOID:0080478
Synonyms: PBD3A; peroxisome biogenesis disorder 3A (Zellweger)
Parent terms: is a peroxisomal biogenesis disorder; is a Zellweger syndrome
